# nucleoside salvage

Organism: Drosophila melanogaster
Source: Gene Ontology annotations
Aspect: biological process
Evidence codes: IDA direct assay

Any process which produces a nucleotide, a nucleobase linked to either beta-D-ribofuranose (ribonucleoside) or 2-deoxy-beta-D-ribofuranose (a deoxyribonucleotide), from derivatives of it without de novo synthesis.

Genes annotated directly (1):
- dnk (deoxyribonucleoside kinase): involved in, IDA PMID:10446143; IDA PMID:9461577

Further genes annotated to more specific terms (7):
Adk1, Adk2, Adk3, CG13474, CG31115, Pgm2a, Pgm2b

Identifier: GO:0043174
Parent terms: is a nucleoside biosynthetic process; is a metabolic compound salvage
Child terms with annotated genes: purine ribonucleoside salvage (7)
